GO term: glycine dehydrogenase (decarboxylating) activity
Species: Bos taurus
Database: Gene Ontology annotations
Description: Catalysis of the reaction: N(6)-[(R)-lipoyl]-L-lysyl-[glycine-cleavage complex H protein] + glycine + H+ = N(6)-[(R)-S(8)-aminomethyldihydrolipoyl]-L-lysyl-[glycine-cleavage complex H protein] + CO2.
Identifier: GO:0004375
Parent terms: is a oxidoreductase activity, acting on the CH-NH2 group of donors, disulfide as acceptor
Aspect: molecular function
Evidence codes: IBA biological aspect of ancestor; IEA electronic annotation

Genes annotated directly (1):
- GLDC (glycine decarboxylase): enables, IEA; IBA
